Organism: Bos taurus
Source: Gene Ontology annotations
Aspect: biological process
Evidence codes: IBA biological aspect of ancestor

Genes annotated directly (1):
- ITPA (inosine triphosphatase): involved in, IBA

Further genes annotated to more specific terms (3):
SAMHD1, NUDT16, NUDT15

GO term: purine nucleoside triphosphate catabolic process
The chemical reactions and pathways resulting in the breakdown of purine nucleoside triphosphate, a compound consisting of a purine base linked to a ribose or deoxyribose sugar esterified with triphosphate on the sugar.
Identifier: GO:0009146
Synonyms: purine nucleoside triphosphate breakdown; purine nucleoside triphosphate catabolism; purine nucleoside triphosphate degradation
Parent terms: is a purine nucleoside triphosphate metabolic process; is a nucleoside phosphate catabolic process
Child terms with annotated genes: purine deoxyribonucleoside triphosphate catabolic process (3)
